ovarian clear cell carcinoma
Xenopus tropicalis, Alliance of Genome Resources disease annotations

An ovarian carcinoma that has material basis in cells with clear cytoplasm and glycogen secreting hob nail cells.

Identifier: DOID:0050934
Parent terms: is a ovarian carcinoma
Evidence codes: IEA electronic annotation

Associated genes (1):
- arid1a (AT-rich interaction domain 1A): implicated via orthology, IEA based on ARID1A (Hsa)
